PAK3 (Homo sapiens): relations recorded in MSigDB transcription factor motif sets

PAK3 has its expression controlled by ALX1; ATF3; ATF4; CREB1; CUX1; E4F1; ELF2; ELK1; ETS2; FOXO4; HOXA4; HSF1; MAZ; MEIS1; MYOD1; REPIN1; SMAD3; SMAD4; SRY; TAL1; TCF3; TCF4; TFAP2A; TFAP2C; TRAF4.